Organism: Homo sapiens
Source: miEAA, GO Annotations indirect mature

microRNAs (59):
- hsa-miR-924
- hsa-miR-619-5p
- hsa-miR-6719-3p
- hsa-miR-6804-3p
- hsa-miR-5089-5p
- hsa-miR-7977
- hsa-miR-3122
- hsa-miR-581
- hsa-miR-627-5p
- hsa-miR-8069
- hsa-miR-4455
- hsa-miR-4526
- hsa-miR-3664-3p
- hsa-miR-6506-5p
- hsa-miR-6818-5p
- hsa-miR-4747-5p
- hsa-miR-501-5p
- hsa-miR-6730-3p
- hsa-miR-6849-3p
- hsa-miR-1272
- hsa-miR-6716-5p
- hsa-miR-1251-3p
- hsa-miR-6828-5p
- hsa-miR-887-5p
- hsa-miR-4648
- hsa-miR-6807-5p
- hsa-miR-511-3p
- hsa-miR-3913-5p
- hsa-miR-574-5p
- hsa-miR-7855-5p
- hsa-miR-450a-1-3p
- hsa-miR-6513-5p
- hsa-miR-4682
- hsa-miR-103a-3p
- hsa-miR-3660
- hsa-miR-1322
- hsa-miR-5196-5p
- hsa-miR-6854-5p
- hsa-miR-6165
- hsa-miR-873-5p
- hsa-miR-223-5p
- hsa-miR-6867-5p
- hsa-miR-34a-3p
- hsa-miR-3614-3p
- hsa-miR-3065-3p
- hsa-miR-3934-3p
- hsa-miR-147a
- hsa-miR-3152-3p
- hsa-miR-1302
- hsa-miR-4653-5p
- hsa-miR-1207-3p
- hsa-miR-4298
- hsa-miR-3200-5p
- hsa-miR-4710
- hsa-miR-2392
- hsa-miR-107
- hsa-let-7b-5p
- hsa-miR-3921
- hsa-miR-3670

microRNA set: regulation of protein dephosphorylation (GO:0035304)
